GO term: DNA/DNA annealing activity
Species: Arabidopsis thaliana
Database: Gene Ontology annotations
Description: An activity that facilitates the formation of a complementary double-stranded DNA molecule.
Identifier: GO:1990814
Synonyms: DNA reannealing activity
Parent terms: is a single-stranded DNA binding; is a catalytic activity, acting on DNA; is a annealing activity
Child terms with annotated genes: ATP-dependent DNA/DNA annealing activity (2)
Aspect: molecular function
Evidence codes: IDA direct assay

Genes annotated directly (1):
- RecQl3 (DEAD/DEAH box RNA helicase family protein): enables, IDA PMID:19755539

Further genes annotated to more specific terms (2):
- CHR18 (chromatin remodeling factor18)
- AT5G07810 (SNF2 domain-containing protein / helicase domain-containing protein / HNH endonuclease domain-containing protein)
